# response to mechanical stimulus

Organism: Xenopus tropicalis
Source: Gene Ontology annotations
Aspect: biological process
Evidence codes: IBA biological aspect of ancestor; IEA electronic annotation

Any process that results in a change in state or activity of a cell or an organism (in terms of movement, secretion, enzyme production, gene expression, etc.) as a result of a mechanical stimulus.

Genes annotated directly (2):
- kcnk4 (potassium channel, two pore domain subfamily K, member 4): acts upstream of or within, IEA
- mapk8 (mitogen-activated protein kinase 8): involved in, IBA

Further genes annotated to more specific terms (18):
ptprq tmem120a piezo1 tcap chrna10 pkd1l2 pkd2l1 piezo2 usp53 tmem87b tmc1 LOC116411739 LOC105947252 pkd2 LOC100498074 pkd1l3 otof tmc2l

Identifier: GO:0009612
Synonyms: mechanical stimulus response
Parent terms: is a response to external stimulus; is a response to abiotic stimulus
Child terms with annotated genes: response to auditory stimulus (2); response to muscle stretch (1); detection of mechanical stimulus (16); cellular response to mechanical stimulus (1)
